# Human adenovirus 63 CR1 beta protein (gene: E3)

Organism: Homo sapiens
Source: Enrichr library Virus-Host PPI P-HIPSTer 2020
Set type: human proteins that interact, or are predicted to interact, with a virus or viral protein
Resource: http://phipster.org/

Genes (131):
CTLA4, KAZALD1, PARP1, FGFR4, EGFR, PSMD4, HMCN1, UNC5A, TRIB3, CTNNB1, CD2, TRIM28, CRTAM, TMIGD1, MYPN, SRC, MSN, LILRB2, FMNL1, EZR, YWHAE, PLXNA3, FASLG, CD300C, SLAMF6,
BRCA1, SUMO2, ADRB2, ESAM, PAXIP1, TRGV3, DIAPH1, VARS1, FLNB, TTN, STAT1, YWHAQ, SFN, CD200R1L, CLMP, ARRB2, GRB2, CDK2, HSPG2, ITGB1, MUSK, SPEG, SIGLEC6, NCR2, WASF1,
YWHAH, LIG4, SIGLEC7, YWHAB, TRB, IGSF11, HLA-G, YWHAZ, LILRB1, CADM2, KIR3DS1, ESR1, SMAD3, HEPACAM, CSNK2A1, HMCN2, ECT2, FCRLA, ALPK3, MYBPHL, FLNA, EFNA1, BAG3, NRG2, HLA-C,
B2M, SIGLECL1, ROR2, ICOS, MYBPC2, ITGA4, FLNC, IL36R, ELAVL1, PARP4, TRA, HLA-B, YWHAG, CD200R1, TRBC2, NEXN, NBN, MYOM1, VSIG10, KALRN, UBD, PDGFRL, FN1, ALPK2, RFC1,
CEACAM16, PKD1, LRRC24, SRPK2, NRG1, UBC, MEX3C, PFAS, CADM3, ARHGEF4, LILRB5, VCAM1, MPZL3, XRCC1, IGLON5, TP53, ATM, NPM1, SIRPD, FCRL2, STAT3, CEACAM21, DSCAML1, MFAP3, GSK3B,
RAD23B, HSPA5, BARD1, EVL, TMEM81, CD8A
